Transcription factor: ZNF442 (zinc finger protein 442)
Species: Homo sapiens
Database: ChEA3 tissue library, liver
Content: genes co-expressed with the factor in samples of this tissue

Co-expressed genes (300):
INSL6, RP11-231C14.6, RP11-815J4.6, BMS1P2, HLA-DPB2, RP11-551L14.4, RP11-210L7.1, GTF2IP7, PARGP1, CEP164P1, BMS1P4, GNRHR, HAPSTR1, CC2D2B, UHRF2P1, OR10J5, CLCP1, AC004381.8, HNRNPA1P62, RPSAP6, PRSS51, RP11-146B14.1, TPRG1, SCG3, RP11-381O7.3,
HMGN2P35, RP11-458D21.5, RPL13P6, RP11-572F4.1, BMS1P1, NT5C1B, RP11-252A24.2, XX-CR54.1, PKD1L3, NBPF1, MRPL35P3, RBBP4P2, ADRB3, CA5B, API5P2, HMGN2P28, RP11-100G15.12, FAM91A1, ZNF518A, PDXDC2P, CCDC150P1, NFATC3, SUGT1P3, CCDC179, VSTM2A,
YTHDF3, KIF27, RP11-403I13.4, ST3GAL1P1, NKAPP1, BP-2171C21.2, RP11-697N18.3, GOLGA8M, SPINK7, PCBP2P1, AC007389.1, TUBAP4, AC092798.2, RP11-382B18.5, SMAD1, ADAM20P1, LRP2BP, RP13-210D15.4, RP3-449O17.1, LRTM3, GPR79P, RP11-508N22.9, CCPG1, LDHAL6B, BMS1P21,
RP11-741G21.1, RP11-84A14.6, RP11-128B16.5, XX-FW81066F1.2, OR5AK2, RP11-353N4.5, RP11-1281K21.2, RP11-157L3.6, RP5-937E21.8, RSU1P3, CR848007.2, FDPSP7, RP11-342A23.1, FAM91A3P, TEX12, FAM25A, IDI2, SDHAP1, HCG22, ZNF839P1, PSPC1P1, RP11-407P15.1, RP11-343C2.7, RP11-98L12.2, RPL23AP51,
AC005779.2, CTD-2547E10.6, AC093642.5, FADS2B, PFN1P3, RP11-505K9.4, LINC00674, ULK4P2, IMPA1P1, SCGB1A1, EFCAB3, AC007228.8, RP11-23J9.7, HSFY2, H3P4, PGBD4P3, GLUD1P6, POLR1HASP, RPS21P4, UBE2L2, CTB-20D2.1, CHRNB2, PPP1R2P2, ST13P5, CLCA4,
CTD-2313N18.7, SEPTIN7P6, AC130709.1, RPL23AP34, SLC30A5, ZP3RP, ZNF705EP, RP11-25H11.1, RP11-69H7.2, TRIM26BP, PDXDC1, OFD1P6Y, RP11-343C2.9, RP11-403I13.9, AC138035.3, RP11-212P7.1, SCAMP1, CALML3, CLDN34, RP11-369J21.13, RP11-73B2.6, MTHFD1P1, CTD-2666L21.1, RP3-465N24.5, ADIPOQ,
GHRL, ANKRD7, RP11-15B24.3, RP11-236F9.2, ANTXRLP1, BMS1P7, AC018735.1, RP11-1221G12.2, RP3-454G6.2, RP11-576N17.3, MUC22, AL365273.1, RP11-478C6.2, PTCHD3P1, CTD-2285G11.1, ENPP7P4, HNRNPA1P7, TSSK1B, PSMB3P2, UBXN8, ASB15, HLA-L, SIGLEC22P, RP11-206L10.8, SLC6A21P,
STRIP1, FAM238A, MED28P7, AC092835.2, CCDC196, LMAN1L, ESRRAP2, ANKRD20A17P, LRRC77P, AC010642.2, AP002884.2, OR6M3P, RP11-10G12.2, AHCYP2, HMGN2P38, OR2C3, RP11-303G3.6, SMG1P6, RP11-6B6.3, RP11-274B21.13, PFN1P4, AC156455.2, NUS1P2, RNF2P1, RP11-23J9.6,
DEFB109D, AC213203.1, CFAP99, GLUD1P2, IFITM4P, RP4-614O4.11, AKR1C5P, FAM25BP, RP11-123K3.4, RP11-574E24.3, ABCB1, RP11-1036E20.7, AC243587.1, HMGN2P5, RP11-885B4.2, RP11-553K23.2, CTD-2207L17.1, RP11-467J12.4, OR2A1, DCP1A, MIPEPP3, HNRNPCP2, AC000095.12, OR5BK1P, RP11-346J10.2,
AC023908.1, EEF1DP3, ADAD2, MT1CP, RPL13AP6, CH17-478G19.2, SETMAR, RP11-475I24.9, SEC22B, DEFB109B, RP11-605P22.1, SEC16B, PFN1P6, RP11-77K12.5, FBP2, SAA2-SAA4, PDZK1P1, RPL23AP52, AC073135.8, CICP6, HMGN2P27, ZNF19, SUGT1P1, SMURF2P1, KIAA0040,
OR5AK1P, DPPA2P3, ENPP7P1, CRNN, RP5-1065J22.4, RP11-848G14.2, CYP4A26P, GCSHP3, GJA9, TRGV1, C5orf67, CSNK2A3, CTC-312O10.2, RP11-143H17.1, CTC-490E21.12, OR10J7P, AC025263.3, CTC-250P20.2, RPL23AP11, CTD-2104P17.1, FBXO24, SPTLC1P1, AC018804.6, RP11-58C22.1, ZNF705A,
PPP1R2B, RP11-495P10.10, RP11-74C1.2, PARG, RP11-453E17.3, VPS11, RP5-1173I20.1, COX7BP2, PZP2P, BMS1P3, CASP8AP2, SMIM2, FAM238B, AC144568.4, CCL27, RP13-228J13.10, RP11-307N16.6, RP11-702H23.2, PHB1P12, ABHD16A, PRIM2, RP11-74M13.5, VN1R34P, RPL18P10, AC010547.9
